autosomal dominant beta thalassemia
Homo sapiens, Rat Genome Database disease ontology annotations

A beta thalassemia that has material basis in one dominantly inherited mutated HBB gene and signs and symptoms of beta-thalassemia major or beta-thalassemia intermedia.

Identifier: DOID:0080770
Synonyms: beta thalassemia, dominant inclusion body type; congenital dyserythropoietic anemia, Irish or Weatherall type; inclusion body beta-thalassemia
Parent terms: is a autosomal dominant disease; is a beta thalassemia
Evidence codes: EXP inferred from experiment; IAGP association of genotype and phenotype

Genes annotated directly (2):
- LOC106099062: IAGP from ClinVar PMID:11425418
- HBB (hemoglobin subunit beta): EXP from CTD; IAGP from ClinVar; IAGP from OMIM; 15 more
